microRNA: gga-miR-12211-5p
Species: Gallus gallus
Database: miRDB v6.0
Method: targets predicted by MirTarget, scored from 50 to 100; a score above 80 is most likely real

Predicted targets, score 80 to 90 (139):
- LCLAT1 (lysocardiolipin acyltransferase 1)
- TIAM1 (T-cell lymphoma invasion and metastasis 1)
- PXYLP1 (2-phosphoxylose phosphatase 1)
- RNF216 (ring finger protein 216)
- FEM1C (fem-1 homolog C)
- ACAA1 (acetyl-CoA acyltransferase 1)
- FGF9 (fibroblast growth factor 9)
- ZC2HC1C (zinc finger C2HC-type containing 1C)
- RUBCN (rubicon autophagy regulator)
- OTUD6A (OTU deubiquitinase 6A)
- SERTAD2 (SERTA domain containing 2)
- DOCK7 (dedicator of cytokinesis 7)
- EIF4E (eukaryotic translation initiation factor 4E)
- LCOR (ligand dependent nuclear receptor corepressor)
- MAP3K2 (mitogen-activated protein kinase kinase kinase 2)
- FAM210A (family with sequence similarity 210 member A)
- LIPA (lipase A, lysosomal acid type)
- PSD3 (pleckstrin and Sec7 domain containing 3)
- ASH1L (ASH1 like histone lysine methyltransferase)
- ITGB8 (integrin subunit beta 8)
- KDM1B (lysine demethylase 1B)
- OLAH (oleoyl-ACP hydrolase)
- FBXO41 (F-box protein 41)
- CEP85L (centrosomal protein 85 like)
- MXRA5 (matrix remodeling associated 5)
- POLR3G (RNA polymerase III subunit G)
- CREB5 (cAMP responsive element binding protein 5)
- SLC9A3R2 (SLC9A3 regulator 2)
- MMACHC (methylmalonic aciduria (cobalamin deficiency) cblC type, with homocystinuria)
- A1CF (APOBEC1 complementation factor)
- LMO3 (LIM domain only 3)
- WFS1 (wolframin ER transmembrane glycoprotein)
- RGMB (repulsive guidance molecule family member b)
- ENTPD2L (ectonucleoside triphosphate diphosphohydrolase 2 like)
- UNC80 (unc-80 homolog, NALCN activator)
- TRIL (TLR4 interactor with leucine rich repeats)
- IRAK4 (interleukin 1 receptor associated kinase 4)
- REST (RE1 silencing transcription factor)
- NR4A3 (nuclear receptor subfamily 4 group A member 3)
- ARVCF (armadillo repeat gene deleted in velocardiofacial syndrome)
- VSX1 (visual system homeobox 1)
- WBSCR17 (Williams-Beuren syndrome chromosome region 17)
- ZNF800 (zinc finger protein 800)
- RAB11FIP5 (RAB11 family interacting protein 5)
- HIF1AN (hypoxia inducible factor 1 alpha subunit inhibitor)
- JAZF1 (JAZF zinc finger 1)
- ZMYND12 (zinc finger MYND-type containing 12)
- CDCA4 (cell division cycle associated 4)
- MYD88 (MYD88 innate immune signal transduction adaptor)
- UBE2B (ubiquitin conjugating enzyme E2 B)
- NOS2 (nitric oxide synthase 2)
- SLC46A3 (solute carrier family 46 member 3)
- OSBPL5 (oxysterol binding protein like 5)
- GNPNAT1 (glucosamine-phosphate N-acetyltransferase 1)
- ADAMTS6 (ADAM metallopeptidase with thrombospondin type 1 motif 6)
- ATE1 (arginyltransferase 1)
- UBE2W (ubiquitin conjugating enzyme E2 W (putative))
- NFIB (nuclear factor I B)
- CA5A (carbonic anhydrase 5A)
- PAX5 (paired box 5)
- MIF4GD (MIF4G domain containing)
- DMXL1 (Dmx like 1)
- CBX7 (chromobox homolog 7)
- UHRF2 (ubiquitin like with PHD and ring finger domains 2)
- SNX8 (sorting nexin 8)
- RFTN2 (raftlin family member 2)
- BIRC7 (baculoviral IAP repeat containing 7)
- BRMS1L (breast cancer metastasis-suppressor 1-like)
- ZBED1 (zinc finger BED-type containing 1)
- SPOP (speckle type BTB/POZ protein)
- DEPTOR (DEP domain containing MTOR-interacting protein)
- HN1 (hematological and neurological expressed 1)
- TUBB2A (tubulin, beta 2A class IIa)
- LOC101749175 (transmembrane protein 211-like)
- ZNF827 (zinc finger protein 827)
- PCDH7 (protocadherin 7)
- RWDD3 (RWD domain containing 3)
- PTP4A1 (protein tyrosine phosphatase type IVA, member 1)
- CADM2 (cell adhesion molecule 2)
- SPPL2C (signal peptide peptidase like 2C)
- GFOD1 (glucose-fructose oxidoreductase domain containing 1)
- DDHD1 (DDHD domain containing 1)
- PRDM16 (PR/SET domain 16)
- TMEM254 (transmembrane protein 254)
- SUSD6 (sushi domain containing 6)
- ACER3 (alkaline ceramidase 3)
- RBM3 (RNA binding motif (RNP1, RRM) protein 3)
- SLC31A2 (solute carrier family 31 member 2)
- SUCO (SUN domain containing ossification factor)
- INO80 (INO80 complex subunit)
- BCL6 (BCL6 transcription repressor)
- TSHZ3 (teashirt zinc finger homeobox 3)
- CDS1 (CDP-diacylglycerol synthase 1)
- WDR1 (WD repeat domain 1)
- KCNJ8 (Potassium inwardly rectifying channel subfamily J member 8)
- PPP6C (protein phosphatase 6 catalytic subunit)
- BNIP2 (BCL2 interacting protein 2)
- MGLL (monoglyceride lipase)
- HCN1 (hyperpolarization activated cyclic nucleotide gated potassium channel 1)
- RTN1 (reticulon 1)
- CASP2 (caspase 2)
- ALDH1L2 (aldehyde dehydrogenase 1 family member L2)
- FRMD1 (FERM domain containing 1)
- SBNO2 (strawberry notch homolog 2)
- TBC1D2B (TBC1 domain family member 2B)
- BTBD10 (BTB domain containing 10)
- MAGI3 (membrane associated guanylate kinase, WW and PDZ domain containing 3)
- SKIDA1 (SKI/DACH domain containing 1)
- CHD9 (chromodomain helicase DNA binding protein 9)
- CPD (carboxypeptidase D)
- CCNI (cyclin I)
- PIP4K2A (phosphatidylinositol-5-phosphate 4-kinase type 2 alpha)
- CD80 (CD80 molecule)
- BORCS7 (BLOC-1 related complex subunit 7)
- MOSPD2 (motile sperm domain containing 2)
- LRRC66 (leucine rich repeat containing 66)
- DCUN1D1 (defective in cullin neddylation 1 domain containing 1)
- PPP1R3A (protein phosphatase 1 regulatory subunit 3A)
- PIK3R2 (phosphoinositide-3-kinase regulatory subunit 2)
- RICTOR (RPTOR independent companion of MTOR complex 2)
- IPO7 (importin 7)
- PLAGL2 (PLAG1 like zinc finger 2)
- LOC107052143 (olfactory receptor 10A7-like)
- LHX8 (LIM homeobox 8)
- MKNK2 (MAPK interacting serine/threonine kinase 2)
- ABLIM2 (actin binding LIM protein family member 2)
- FKBP15 (FK506 binding protein 15)
- ALDH1A3 (aldehyde dehydrogenase 1 family member A3)
- RCAN3 (RCAN family member 3)
- CDADC1 (cytidine and dCMP deaminase domain containing 1)
- PHC3 (polyhomeotic homolog 3)
- IGFBP7 (insulin like growth factor binding protein 7)
- ABHD4 (abhydrolase domain containing 4)
- IGDCC3 (immunoglobulin superfamily DCC subclass member 3)
- DAGLA (diacylglycerol lipase alpha)
- IQSEC1 (IQ motif and Sec7 domain 1)
- TRIP11 (thyroid hormone receptor interactor 11)
- HIPK3 (homeodomain interacting protein kinase 3)
- TOX (thymocyte selection associated high mobility group box)

Predicted targets, score 90 to 100 (106):
- MXD4 (MAX dimerization protein 4)
- SETBP1 (SET binding protein 1)
- KPNA2 (karyopherin subunit alpha 2)
- KCNJ1 (potassium inwardly rectifying channel subfamily J member 1)
- SYNE3 (spectrin repeat containing nuclear envelope family member)
- ABCB9 (ATP binding cassette subfamily B member 9)
- SH3D19 (SH3 domain containing 19)
- E2F7 (E2F transcription factor 7)
- SLC22A23 (solute carrier family 22 member 23)
- ABHD2 (abhydrolase domain containing 2)
- SLAIN1 (SLAIN motif family member 1)
- PRIMPOL (primase and DNA directed polymerase)
- RB1CC1 (RB1 inducible coiled-coil 1)
- GPI (glucose-6-phosphate isomerase)
- ASAP1 (ArfGAP with SH3 domain, ankyrin repeat and PH domain 1)
- TGFBR2 (transforming growth factor beta receptor 2)
- WDR37 (WD repeat domain 37)
- TAF5 (TATA-box binding protein associated factor 5)
- STX11 (syntaxin 11)
- TLE4 (transducin like enhancer of split 4)
- ABHD3 (abhydrolase domain containing 3)
- LNX1 (ligand of numb-protein X 1)
- HLF (HLF, PAR bZIP transcription factor)
- HDX (highly divergent homeobox)
- TRPS1 (transcriptional repressor GATA binding 1)
- PBX3 (PBX homeobox 3)
- PRR16 (proline rich 16)
- VLDLR (very low density lipoprotein receptor)
- FGD4 (FYVE, RhoGEF and PH domain containing 4)
- KAT2B (lysine acetyltransferase 2B)
- CARD19 (caspase recruitment domain family member 19)
- GPR161 (G protein-coupled receptor 161)
- ZNRF3 (zinc and ring finger 3)
- ZBTB43 (zinc finger and BTB domain containing 43)
- HIVEP3 (HIVEP zinc finger 3)
- SNRK (SNF related kinase)
- PRSS23 (protease, serine 23)
- PRRG1 (proline rich and Gla domain 1)
- HS3ST5 (heparan sulfate-glucosamine 3-sulfotransferase 5)
- PIKFYVE (phosphoinositide kinase, FYVE-type zinc finger containing)
- RELCH (RAB11 binding and LisH domain, coiled-coil and HEAT repeat containing)
- C6orf132 (chromosome 6 open reading frame 132)
- CDK6 (cyclin dependent kinase 6)
- E2F5 (E2F transcription factor 5)
- FGD5 (FYVE, RhoGEF and PH domain containing 5)
- ARHGEF10 (Rho guanine nucleotide exchange factor 10)
- DNAJC21 (DnaJ heat shock protein family (Hsp40) member C21)
- RPS6KA6 (ribosomal protein S6 kinase A6)
- MARCHF8 (membrane associated ring-CH-type finger 8)
- ACOX1 (acyl-CoA oxidase 1)
- YOD1 (YOD1 deubiquitinase)
- RAB5C (RAB5C, member RAS oncogene family)
- PDIK1L (PDLIM1 interacting kinase 1 like)
- COL4A3 (collagen type IV alpha 3 chain)
- ADAP1L (arf-GAP with dual PH domain-containing protein 1-like)
- SCN2A (sodium voltage-gated channel alpha subunit 2)
- MEF2A (myocyte enhancer factor 2A)
- TNKS2 (tankyrase 2)
- WNT9A (Wnt family member 9A)
- EDNRA (endothelin receptor type A)
- EDNRB (endothelin receptor type B)
- NR2C2 (nuclear receptor subfamily 2 group C member 2)
- ADGRA2 (adhesion G protein-coupled receptor A2)
- IL1RAPL1 (interleukin 1 receptor accessory protein like 1)
- LATS2 (large tumor suppressor kinase 2)
- ZNF367 (zinc finger protein 367)
- FZD3 (frizzled class receptor 3)
- MIER3 (MIER family member 3)
- AHR1A (aryl hydrocarbon receptor 1 alpha)
- ARID4A (AT-rich interaction domain 4A)
- FZD6 (frizzled class receptor 6)
- AKTIP (AKT interacting protein)
- HPS5 (HPS5 biogenesis of lysosomal organelles complex 2 subunit 2)
- MAP3K14 (mitogen-activated protein kinase kinase kinase 14)
- CLOCK (clock circadian regulator)
- DENND10 (DENN domain containing 10)
- TOR2A (torsin family 2 member A)
- GPR6 (G protein-coupled receptor 6)
- DMC1 (DNA meiotic recombinase 1)
- KLF3 (Kruppel-like factor 3 (basic))
- BNIP3L (BCL2 interacting protein 3 like)
- SCUBE1 (signal peptide, CUB domain and EGF like domain containing 1)
- UPF3A (UPF3A regulator of nonsense mediated mRNA decay)
- MXI1 (MAX interactor 1, dimerization protein)
- DAB2 (DAB adaptor protein 2)
- ARID4B (AT-rich interaction domain 4B)
- TNRC18 (trinucleotide repeat containing 18)
- FAM168B (family with sequence similarity 168 member B)
- ATOH8 (atonal bHLH transcription factor 8)
- MYCN (v-myc avian myelocytomatosis viral oncogene neuroblastoma derived homolog)
- PNPLA3 (patatin like phospholipase domain containing 3)
- GINM1 (glycoprotein integral membrane 1)
- FRMD4A (FERM domain containing 4A)
- GUCY1A3 (guanylate cyclase 1 soluble subunit alpha)
- CYP2U1 (cytochrome P450 family 2 subfamily U member 1)
- JMY (junction mediating and regulatory protein, p53 cofactor)
- DENND5B (DENN domain containing 5B)
- RDX (radixin)
- TFAP4 (transcription factor AP-4)
- BTG1 (BTG anti-proliferation factor 1)
- SUCLA2 (succinate-CoA ligase ADP-forming beta subunit)
- CFL2 (cofilin 2)
- CNOT6L (CCR4-NOT transcription complex subunit 6 like)
- ZCCHC24 (zinc finger CCHC-type containing 24)
- UNKL (unk like zinc finger)
- NPAS3 (neuronal PAS domain protein 3)

Transcript models since retired from RefSeq, score 80 or more (119):
- XM_001234035
- XM_003641409
- XM_003641410
- XM_004935478
- XM_004935577
- XM_004937734
- XM_004938382
- XM_004938794
- XM_004940521
- XM_004941881
- XM_004941932
- XM_004941933
- XM_004942677
- XM_004942680
- XM_004943815
- XM_004943816
- XM_004947726
- XM_015275474
- XM_015275556
- XM_015275967
- XM_015275975
- XM_015276045
- XM_015276619
- XM_015276666
- XM_015277235
- XM_015277657
- XM_015277658
- XM_015277659
- XM_015278281
- XM_015278653
- XM_015279006
- XM_015279837
- XM_015280077
- XM_015280079
- XM_015280081
- XM_015280082
- XM_015280233
- XM_015280834
- XM_015281244
- XM_015281322
- XM_015281412
- XM_015281499
- XM_015281988
- XM_015281989
- XM_015282674
- XM_015283042
- XM_015283134
- XM_015283135
- XM_015283162
- XM_015283863
- XM_015283993
- XM_015284583
- XM_015284624
- XM_015284942
- XM_015285396
- XM_015287068
- XM_015287073
- XM_015288379
- XM_015288380
- XM_015288381
- XM_015288382
- XM_015288384
- XM_015288580
- XM_015288651
- XM_015288854
- XM_015288982
- XM_015289064
- XM_015289408
- XM_015289409
- XM_015289410
- XM_015289532
- XM_015289533
- XM_015289537
- XM_015289788
- XM_015289967
- XM_015291127
- XM_015291128
- XM_015291129
- XM_015291130
- XM_015291131
- XM_015291132
- XM_015291134
- XM_015291135
- XM_015291136
- XM_015291139
- XM_015291140
- XM_015291143
- XM_015291145
- XM_015291146
- XM_015291186
- XM_015292024
- XM_015292118
- XM_015292358
- XM_015292359
- XM_015292379
- XM_015292386
- XM_015292433
- XM_015292693
- XM_015293213
- XM_015293455
- XM_015293464
- XM_015293465
- XM_015295121
- XM_015296458
- XM_015296643
- XM_015297085
- XM_015297087
- XM_015299224
- XM_015299225
- XM_015299226
- XM_015299636
- XM_015299657
- XM_015301833
- XM_015301839
- XM_015301861
- XM_416699
- XM_421333
- XM_421376
- XM_425704
